Relations of Homo sapiens MRAS in curated interaction databases, through Pathway Commons

MRAS interacts with AFDN (IntAct/HPRD) [PMID 10446149]; BRAF (BioGRID/HPRD) [PMID 12138204]; ELOC (IntAct/BioGRID) [PMID 21988832]; HRAS (IntAct) [PMID 11857081]; HUWE1 (BioGRID) [PMID 25022756]; KIAA1549 (BioGRID) [PMID 12138204]; LZTR1 (BioGRID) [PMID 30872527, 31337872]; PIK3CA (HPRD) [PMID 10803462]; PKLR (IntAct/BioGRID) [PMID 28514442]; PLXNB1 (IntAct) [PMID 19444311]; PSMC5 (BioGRID) [PMID 26519477]; RAF1 (IntAct/DIP/BioGRID/HPRD) [PMID 10498616, 20080631, 25022756]; RALGDS (BioGRID/HPRD) [PMID 9400994, 10498616]; RAPGEF5 (BioGRID/HPRD) [PMID 10934204]; RAPGEF6 (BioGRID/HPRD) [PMID 11524421]; RASIP1 (HPRD) [PMID 15031288]; RASSF5 (BioGRID/HPRD) [PMID 11857081]; RHOU (BioGRID) [PMID 26598620]; SHOC2 (BioGRID) [PMID 25022756, 26519477].